# oxidoreductase activity, acting on single donors with incorporation of molecular oxygen, incorporation of two atoms of oxygen

Organism: Arabidopsis thaliana
Source: Gene Ontology annotations
Aspect: molecular function
Evidence codes: IBA biological aspect of ancestor; IDA direct assay; IEA electronic annotation; ISS sequence or structural similarity

Catalysis of an oxidation-reduction (redox) reaction in which hydrogen or electrons are transferred from one donor, and two oxygen atoms is incorporated into a donor.

Genes annotated directly (4):
- ALPHA DOX2 (alpha dioxygenase): enables, IBA
- DOX1 (Peroxidase superfamily protein): enables, IDA PMID:10455113; IBA
- CCD8 (carotenoid cleavage dioxygenase 8): enables, IDA PMID:22422982; IEA; ISS PMID:12815068
- CCD7 (carotenoid cleavage dioxygenase 7): enables, IDA PMID:22422982; IEA

Genes annotated directly: enables, IEA; IBA (6):
- LOX1 (lipoxygenase 1)
- LOX2 (lipoxygenase 2)
- LOX3 (lipoxygenase 3)
- LOX4 (PLAT/LH2 domain-containing lipoxygenase family protein)
- LOX5 (PLAT/LH2 domain-containing lipoxygenase family protein)
- LOX6 (PLAT/LH2 domain-containing lipoxygenase family protein)

Genes annotated directly: enables, IEA (13):
AT1G18490 AT5G39890 AT5G15120 NCED2 LigB NCED9 CCD1 AT3G58670 NCED5 NCED3 AT2G42670 NCED4 NCED6

Further genes annotated to more specific terms (9):
- HGO (homogentisate 1,2-dioxygenase)
- ARD3 (acireductone dioxygenase 3)
- PDS1 (4-hydroxyphenylpyruvate dioxygenase)
- AT1G18720 (ER membrane protein, putative (DUF962))
- GLY3 (glyoxalase II 3)
- AT1G74440 (ER membrane protein, putative (DUF962))
- ARD4 (RmlC-like cupins superfamily protein)
- ATARD2 (RmlC-like cupins superfamily protein)
- ARD1 (acireductone dioxygenase 1)

Identifier: GO:0016702
Parent terms: is a oxidoreductase activity, acting on single donors with incorporation of molecular oxygen; is a dioxygenase activity
Child terms with annotated genes: 4-hydroxyphenylpyruvate dioxygenase activity (1); homogentisate 1,2-dioxygenase activity (1); acireductone dioxygenase (Ni2+-requiring) activity (4); acireductone dioxygenase [iron(II)-requiring] activity (4); carotenoid dioxygenase activity (9); linoleate 13S-lipoxygenase activity (4); cysteine dioxygenase activity (5); sulfur dioxygenase activity (1); all-trans-beta-apo-10'-carotenal cleavage oxygenase activity (1); 9-cis-beta-carotene 9',10'-cleavage oxygenase activity (1); 9-cis-10'-apo-beta-carotenal cleavage oxygenase activity (1); fatty acid alpha-dioxygenase activity (3); linoleate 9S-lipoxygenase activity (2)
